Organism: Homo sapiens
Source: miEAA, HMDD precursor

microRNAs (15):
hsa-mir-221, hsa-mir-137, hsa-mir-19b-1, hsa-mir-34a, hsa-mir-335, hsa-mir-222, hsa-mir-125a, hsa-mir-320a, hsa-mir-19a, hsa-mir-28, hsa-mir-17, hsa-mir-92a-1, hsa-mir-18a, hsa-mir-210, hsa-mir-20a

microRNA set: Gastrointestinal Stromal Tumor
